Transcription factor: ZXDA (zinc finger X-linked duplicated A)
Species: Homo sapiens
Database: ChEA3 tissue library, hematopoietic
Content: genes co-expressed with the factor in samples of this tissue

Co-expressed genes (300):
AC002985.3, UBTFL7, SOS1, RPS20P31, CUBNP3, DRGX, DPY19L4, RP13-488H8.1, RPS4XP16, ARL5B, ARHGEF7, ATPSCKMT, RP11-51L5.1, NLRC5, SIRAL2, CUBN, ERICH6, CTD-2339M3.1, PFKFB4, KBTBD11, RP11-457I16.4, DUSP5P2, OR2T6, RP11-19N8.6, RP11-210L7.1,
RP11-586K12.5, KRTAP22-2, RP11-1081K18.1, RP5-1193P9.4, SIAH1, RP11-32A1.2, OR2G3, RP11-56L13.4, GRAMD4P6, USP41P, CTRB1, RP11-134E15.1, MAGEB4, RP11-513D4.3, AC103563.5, SPTBN4, IFT80, THRSP, NRG2, SUGT1P2, LIPH, LRP2, BTC, RP11-537E18.1, RP11-402G3.5,
RP11-510N19.2, RBPMSLP, BCRP1, IGHV1-14, HRK, CTD-2542C24.2, C18ORF21, CTC-493P15.2, HIGD1AP6, TGM6, CTC-295J13.3, CTD-2320J21.1, RP13-608F4.5, RP11-788A1.1, MROH4P, CTD-2228K2.2, VKORC1L1, IGLJCOR18, AC104651.3, NEBL, CTC-325H20.7, RP11-438N5.4, HOXA2, UBE2D3P1, RP11-214K3.5,
TSC22D1, SRD5A2, RP11-768G7.1, AF011889.5, RP11-403I13.9, IGHV3-65, RP11-123K3.4, RANBP2, RP11-474L11.5, CTD-3092A11.3, ZBTB18, AMMECR1LP1, AC011753.6, RP11-429O2.1, IGFBP1, TMED11P, RP11-126D17.1, SEMA6C, CTD-2200P10.1, SYS1-DBNDD2, RP13-15M17.1, ARF4P1, OR2R1P, GRAMD4P4, PLGLA,
DUX4L26, CH17-219N22.1, ARHGAP35, CYREN, ARFRP1, CNNM4, KPNA6, RNF103-CHMP3, RP5-1100H13.3, ACTG1P1, RP11-453N3.1, PLEKHM2, BMP15, LY6G6E, CLEC4A, KCNIP1, AC103563.4, RP11-768G3.1, RP11-200A13.1, MAPKAP1, SMTNL1, RP11-586D5.3, DOCK11, MAPK8IP3, RANBP3,
TSR1, MORF4, KLHL11, SORBS3, FABP2, UBR4, TPT1, SF1, CERS6, PHB1P6, GLTP, C1QTNF9, PDCL, PKD1P1, RP11-488L18.4, FAM184A, CYTIP, PTDSS1, POM121L9P, WHAMMP3, CTD-3107M8.2, CTRB2, AC000041.8, BRD2, FXYD2,
YY2, RP11-958N24.1, AC027612.1, TRPC1, AC016700.6, NAT10, H1-10, ARID3B, SPIN3, PP2D1, RPSAP60, ARL13A, ARRDC4, IRAK1BP1, OPALIN, MAB21L4, TRA2B, TAAR4P, GRAMD4P8, BRD7, DAZAP2P1, MND1, TXNIP, RPL23AP42, OR1L1,
RPS24, RPL26, CCNL1, CBL, CYTH1, DHX15, FBRS, HNRNPUL1, PRR7, RP11-325P15.2, RP11-432B6.3, AP000797.1, NUTM2B, LENG8, SUN2, SRRM2, PBXIP1, CSRNP1, CIC, CCDC188, PALM2AKAP2, CCDC170, COG2, KDM5C, RP11-1212A22.1,
RP11-361F15.5, PNPLA2, ZXDB, RPL15P1, ESYT2, SFSWAP, RP11-1085N6.1, ZZEF1, GRIA3, GRID1, STRN, RPL22, RP4-654H19.2, ARHGAP4, CHPF2, RP11-508N22.11, CEP97, ARL1, ZNF723, P2RX1, KMT2D, CICP14, CHD3, ZC3H6, PDE4DIPP4,
SPMIP4, RP11-403N16.5, MNMIP1, ANP32B, POLR2A, GRK2, RP11-578F21.1, CLDN22, KLF13, ITPRID2, ANAPC2, MEF2D, EXOC6B, ST6GAL2, NUFIP2, GNA15, CSNK1G2, EWSR1, STK16, RP11-134F2.8, NOP53, AC093162.5, CLASRP, GRAMD4P7, CDK12,
DYRK1A, ANKHD1, LINGO3, PLXND1, SEPTIN9, ALPP, DNAJB11, RP11-337C18.4, TMEM259, THRA, TBC1D26, DCAF12L2, DDX17, ZRSR2P1, FMO6P, MCL1, HPD, UBE2E1, FLT3, MYO15B, PHF1, MTHFD2L, ATF7, SYNGAP1, TCF12,
GNA13, RASGRP2, SRSF5, RPL12P47, CDKN1B, RP1-13D10.2, HLA-B, IGHD3-10, ARL8A, WASH5P, FGGY, CACNG2, PREX1, UHMK1, NEURL4, PBX2, POTEE, NPM1P51, FOSL2, GTF2I, MYH9, SBF1, ARHGEF2, IFFO2, AC104650.1
